Organism: Sus scrofa
Source: Gene Ontology annotations
Aspect: molecular function
Evidence codes: IEA electronic annotation; ISS sequence or structural similarity

Genes annotated directly (3):
- AMBP (alpha-1-microglobulin/bikunin precursor): enables, ISS
- CYB5R4 (cytochrome b5 reductase 4): enables, IEA
- NDOR1 (NADPH dependent diflavin oxidoreductase 1): enables, IEA

Further genes annotated to more specific terms (5):
- CYB5R1 (cytochrome b5 reductase 1)
- CYB5R3 (cytochrome b5 reductase 3)
- CYB5R5 (cytochrome b5 reductase 5 (putative))
- MTRR (5-methyltetrahydrofolate-homocysteine methyltransferase reductase)
- POR (cytochrome p450 oxidoreductase)

GO term: oxidoreductase activity, acting on NAD(P)H, heme protein as acceptor
Catalysis of an oxidation-reduction (redox) reaction in which NADH or NADPH acts as a hydrogen or electron donor and reduces a heme protein.
Identifier: GO:0016653
Synonyms: oxidoreductase activity, acting on NADH or NADPH, haem protein as acceptor
Parent terms: is a oxidoreductase activity, acting on NAD(P)H
Child terms with annotated genes: NADPH-hemoprotein reductase activity (3); cytochrome-b5 reductase activity, acting on NAD(P)H (4)
